Organism: Caenorhabditis elegans
Source: WormEnrichr library GO Molecular Function GeneRIF Predicted zscore
Set type: genes predicted for the term from their co-expression with genes already linked to it

Genes (200):
aex-3, afd-1, ags-3, alg-1, alr-1, anoh-2, apa-2, apl-1, atf-6, atg-2, B0198.3, bam-2, baz-2, bed-2, bet-2, bug-1, C02B10.3, C05A9.2, C05E11.3, C06B8.7, C16H3.3, C17H11.6, C29H12.6, C39D10.5, C52B9.8,
cam-1, cbp-1, ced-11, ceh-10, ceh-17, ceh-20, ceh-32, ceh-6, cest-19, cey-1, cfi-1, cfz-2, chd-7, ckk-1, cls-3, cnt-2, coh-1, cst-1, cutl-2, daf-1, daf-19, daf-3, daf-5, dct-1, ddr-1,
ddr-2, dep-1, dgk-3, din-1, dip-2, dlg-1, dpy-21, dpy-23, dpy-27, dsh-1, ebax-1, egl-27, egl-30, elks-1, elt-6, epc-1, F10E7.9, F14B4.1, F20C5.6, F26F12.3, F28E10.1, F33G12.6, F35D2.3, F38B6.6, F46H5.4,
F52G3.1, F53A2.1, F53B3.5, F54C8.6, F54E4.3, F57A8.1, F57G12.1, F59C12.3, fbxc-51, flcn-1, fmil-1, gei-4, gldi-4, gogo-1, gpb-1, grdn-1, grk-1, ham-2, hlh-30, hmp-1, hmr-1, hpk-1, igcm-3, ina-1, jac-1,
jip-1, jmjd-3.1, jnk-1, K09F5.6, K10C3.4, kal-1, ksr-1, ldb-1, let-19, let-526, lin-59, lrch-1, M02E1.1, M03C11.1, M03D4.4, mab-20, madd-2, magi-1, mec-8, mig-10, mig-15, mig-38, miz-1, myrf-2, ncam-1,
ncx-3, ndrr-2, nhl-3, nhr-4, nlr-1, nra-3, nrx-1, nsy-1, ogt-1, pac-1, pha-4, pkn-1, plx-2, pmk-2, pqn-41, pqn-80, pros-1, ptp-3, ptrn-1, pxd-1, qui-1, R04E5.8, rgs-1, rgs-6, rho-1,
rig-1, sad-1, sax-3, sax-7, scd-1, sdn-1, set-16, set-19, sipa-1, skr-19, skr-21, sma-9, snx-27, somi-1, spc-1, sup-37, syd-1, syd-2, syg-2, T02E9.5, T09B4.5, T28B8.1, ten-1, toca-1, trp-2,
twk-2, unc-10, unc-103, unc-16, unc-18, unc-2, unc-44, unc-70, unc-73, unc-84, vab-15, vab-3, W03G11.4, W06H8.6, Y119C1B.10, Y39G10AR.11, Y43F8C.3, Y54G2A.26, Y64G10A.7, Y71A12B.18, Y97E10AR.1, zag-1, zfp-1, zig-10, ZK287.1

Set: protein deacetylase activity (GO:0033558)
